Organism: Homo sapiens
Source: KEA3, STRING library
Content: functional partners from STRING

Associated proteins (327):
SYT6, HSD17B6, SLC26A11, FZD6, MEN1, SLC12A2, RERE, CLDN7, WASL, TRPV5, SLC4A5, CLDN17, MLLT3, ADRB1, KASH5, TXN2, ACAD10, CDK18, MPDZ, PSME3, NHERF1, SLC37A1, FCHO2, EPS15, GATA2,
TRPV1, PTH, KLHL3, PACSIN3, KL, FZD10, CASR, PLCD3, CKAP4, ATP6V0A4, LARS1, KCNJ5, GPN3, ALDH1B1, SLC12A1, PVALB, FAM89A, UBE2K, FGD1, OS9, HECTD1, FZD7, NEDD4, ATP6V1C1, ACE,
TRPC1, NEDD4L, SARDH, FZD2, ATP2B1, CLDN19, ASAP2, MBP, CYP17A1, SLC26A7, TSEN2, SLC13A2, AKT1, FGF23, GATA1, ZGLP1, OCLN, CLDN1, PKD2L2, CORIN, INS, PIKFYVE, SLC4A4, SCNN1G, CLDN8,
HSD11B2, LCMT2, ITSN2, OSR1, KCNJ1, RACK1, CACNB2, SLC26A4, SLC12A6, SLC26A6, ELK4, UBA52, UBE2D3, FBXO2, CLDN6, ATP4A, SMYD3, CLDN14, SLC12A9, COA3, TRPM6, PLCH2, ITPKC, SLC34A3, ITPKB,
SULT2B1, NPPA, STRADB, CDK5R1, ESS2, EPHB2, SLC9A3, DVL3, SYT9, KCNE1, DHDDS, NR3C2, ATP12A, ACBD7, CLDN2, CALB1, GNB3, CLDN16, BSND, RHOBTB1, FCHO1, CLDN11, KLHL2, PDSS2, CABLES1,
A1BG-AS1, TJP1, UTS2, DVL2, STK39, PIK3R1, AOC2, TSC22D3, UBC, OR4D5, LHX8, ANKRD40, PDPR, CDC42, SLC15A2, MGARP, TJP2, CLDN15, TBX3, CFTR, NCR3, FZD1, DHRS3, VPS25, UBE2M,
CNTD1, PATJ, EPHA10, VCL, SCNN1B, MCF2, LRRFIP2, ATP1A4, RPS27A, AQP2, SLC12A7, KCNJ2, ITSN1, CNOT12, FAM78A, TRPS1, DVL1, CLCNKB, AVP, KCNK1, WNK2, RAB11FIP4, FZD5, CLDN3, THAP5,
PPP1R1A, SLC26A1, SYT2, CPPED1, SLC2A7, MDM4, SGK1, YWHAZ, TRPV6, TSPAN4, H6PD, STK24, KLK1, MARVELD2, REN, TRPC4, CLCNKA, FZD9, WNK1, HSD11B1, USP53, ATP1A1, PSMD3, ATP8B1, KCNJ16,
RBX1, KCNMB1, FRRS1L, ADD1, CYP11B1, KCNJ3, HMCN2, GAK, GATA3, WASF2, AOC3, SCNN1D, GATA4, MARVELD3, DYNLRB2, CFAP20DC, STRADA, CAB39L, KCNJ10, KLHL31, WDR31, TALDO1, TRPC5, SLC26A5, TRPC3,
GXYLT2, UMOD, EDN3, DYNLL2, CLDN5, CA2, AGTR1, SLC12A3, WNK3, SLC26A9, AGTR2, ADD3, NR3C1, SLC4A8, GATA6, TRPV3, NEDD8, RSF1, CLDN4, ANKS1A, ADRB2, TBX5, EIF6, GATA5, JUN,
SLC26A10P, SEPHS1, PLEK, TRIP12, ICMT, ATP6V1B1, SLC45A1, CUL3, SLC4A1, PLEKHA7, IDNK, YLPM1, CAB39, ASAH2, TRPC6, YWHAQ, UBB, HDAC8, FZD8, STYK1, COL6A5, KCNQ1, AQP5, CAND1, RNF145,
FZD4, TRPV4, SLC25A37, MAP3K15, RNF207, SYT10, AHCYL1, SLC26A2, ADRB3, NHERF2, AQP1, MYH14, MTHFR, LHX6, KCNMA1, ALDH2, SLC26A3, CYP11B2, TJP3, ARHGEF9, PLOD1, GABRA1, SEPHS2, ATP6V1C2, AGT,
SLC12A5, GTF2IRD2B, AVPR2, SLC12A8, MPP2, GTF2IRD2, SLC12A4, SPEN, SCNN1A, NHERF4, TRPC7, DYNLL1, DGKK, KLHL7, PI4KA, FGD3, ACSM3, AQP3, KCNAB2, MYO7B, CDCA7, SLC14A2, ULK3, PDSS1, OXSR1,
KCNJ11, EGR4

Kinase: WNK4 (WNK lysine deficient protein kinase 4)
